# CAY10571

Organism: Homo sapiens
Source: Probes & Drugs

Targets (9):
- CSNK1D (casein kinase 1 delta): biochemical pActivity 7.41
- ALDH1A1 (aldehyde dehydrogenase 1 family member A1): biochemical pActivity 4.5
- MAPK11 (mitogen-activated protein kinase 11): biochemical pActivity 7.4
- CSNK1E (casein kinase 1 epsilon): biochemical pActivity 7.0
- CSNK1A1L (casein kinase 1 alpha 1 like): biochemical pActivity 5.77
- MAPK14 (mitogen-activated protein kinase 14): biochemical pActivity 7.68
- SMN1 (survival of motor neuron 1, telomeric): biochemical pActivity 4.55
- CSNK1A1 (casein kinase 1 alpha 1): biochemical pActivity 6.19
- ALOX5 (arachidonate 5-lipoxygenase): biochemical pActivity 6.7; cellular pActivity 4.62
